microRNA set: positive regulation of leukocyte cell-cell adhesion (GO:1903039)
Species: Mus musculus
Database: miEAA, GO Annotations indirect mature

microRNAs (14):
- mmu-miR-203-3p
- mmu-miR-181a-5p
- mmu-miR-337-3p
- mmu-miR-338-5p
- mmu-miR-7b-5p
- mmu-miR-9-5p
- mmu-miR-212-5p
- mmu-miR-3108-5p
- mmu-let-7e-5p
- mmu-miR-124-3p
- mmu-miR-24-3p
- mmu-let-7b-5p
- mmu-miR-706
- mmu-miR-758-3p
